microRNA set: Highly expressed in CD14 cell
Species: Rattus norvegicus
Database: miEAA, Cellular miRNAome Highly expressed mature

microRNAs (11):
rno-let-7c-5p, rno-let-7f-5p, rno-miR-142-5p, rno-miR-16-5p, rno-miR-181a-5p, rno-miR-191a-5p, rno-miR-21-5p, rno-miR-22-3p, rno-miR-26b-5p, rno-miR-30e-5p, rno-miR-92a-3p
